TG(14:0/22:2(13Z,16Z)/22:4(7Z,10Z,13Z,16Z))
Homo sapiens, Harmonizome dataset HMDB Metabolites of Enzymes

Link: http://www.hmdb.ca/metabolites/HMDB42682
Set type: metabolite
Association: protein-metabolite associations by manual literature curation
Measurement: association by literature curation

Genes (34):
CPT1B, DGAT2, PNLIPRP1, MOGAT1, PLB1, CETP, APOC3, PNLIP, APOA5, LIPA, APOE, MOGAT2, PNPLA4, LIPG, CPT2, LIPC, MGLL, PNLIPRP2, APOB, CD36, DGAT1, P4HB, LPL, LIPE, CEL,
MOGAT3, SLC27A1, CES1, LIPF, MTTP, APOA4, APOA1, CPT1A, PNPLA3
